Compound: PD180348
Species: Homo sapiens
Database: Probes & Drugs

Targets (8):
- BOTA: biochemical pActivity 5.75
- NOS1 (nitric oxide synthase 1): biochemical pActivity 5.23
- NOS2 (nitric oxide synthase 2): biochemical pActivity 5.72
- NOS3 (nitric oxide synthase 3): biochemical pActivity 5.55
- PI4K2A (phosphatidylinositol 4-kinase type 2 alpha): biochemical pActivity 5.15
- PI4K2B (phosphatidylinositol 4-kinase type 2 beta): biochemical pActivity 5.15
- PI4KA (phosphatidylinositol 4-kinase alpha): biochemical pActivity 5.15
- PI4KB (phosphatidylinositol 4-kinase beta): biochemical pActivity 5.15
